DNA topological change (GO:0006265)
Mus musculus, miEAA, GO Annotations indirect mature

microRNAs (5):
mmu-miR-743b-3p mmu-miR-425-5p mmu-miR-136-5p mmu-miR-743a-3p mmu-miR-223-3p
